mitotic cell cycle phase transition
Caenorhabditis elegans, Gene Ontology annotations

The cell cycle process by which a cell commits to entering the next mitotic cell cycle phase.

Identifier: GO:0044772
Parent terms: is a cell cycle phase transition; is a mitotic cell cycle process
Child terms with annotated genes: G1/S transition of mitotic cell cycle (19); G2/M transition of mitotic cell cycle (8); metaphase/anaphase transition of mitotic cell cycle (3); exit from mitosis (2)
Aspect: biological process
Evidence codes: IBA biological aspect of ancestor; IEA electronic annotation

Genes annotated directly (5):
- cyb-2.1 (G2/mitotic-specific cyclin-B): involved in, IEA
- cya-1 (G2/mitotic-specific cyclin-A1): involved in, IEA
- Y71G12B.27 (Cyclin-dependent kinases regulatory subunit): involved in, IBA
- cyb-3 (G2/mitotic-specific cyclin-B3): involved in, IEA
- cks-1 (Cyclin-dependent kinases regulatory subunit): involved in, IBA

Further genes annotated to more specific terms (27):
T24A6.1, mab-10, cya-2, cdc-25.4, cec-10, apc-2, wts-1, cyb-2.2, apc-1, cdc-25.3, cdk-8, cdc-25.1, cdc-25.2, T07F10.5, cyd-1, sad-1, F08F1.9, T12C9.7, cyb-1, lin-29, cdk-1, cdk-4, cye-1, cdk-2, pph-6,
mat-1, R02F2.1
